Organism: Caenorhabditis elegans
Source: WormBase anatomy annotations

Genes expressed here (3):
- hlh-8 (Twist-related protein): WBPaper00003174
- fozi-1 (Formin-homology and zinc finger domains protein 1): WBPaper00028855
- unc-130 (Forkhead box protein unc-130): WBPaper00053366

Structure: M.vrap
Post-embryonic cell of pedigree M.vrap.
Identifier: WBbt:0007194
Parent terms: is a post-embryonic cell; is a body wall muscle cell from M lineage; is a VLR
